small lateral ventricles
Mus musculus, Mouse Genome Informatics, Mammalian Phenotype annotations of single-gene genotypes

decreased size of the cavity in each of the cerebral hemispheres derived from the cavity of the embryonic neural tube; they are separated from each other by the septum pellucidum, and each communicates with the third ventricle by the foramen of Monro, through which also the choroid plexuses of the lateral ventricles become continuous with that of the third ventricle

Identifier: MP:0013908
Synonyms: decreased lateral ventricle size; decreased ventricle of cerebral hemisphere size; decreased ventriculus lateralis size; reduced lateral ventricle size
Parent terms: is a abnormal lateral ventricle morphology; is a small brain ventricles

Genes whose perturbation gives this phenotype (6):
- Eml1 (echinoderm microtubule associated protein like 1): Eml1<tm1.2Ics>/Eml1<tm1.2Ics> PMID:31173351
- Id4 (inhibitor of DNA binding 4): Id4<tm1Mais>/Id4<tm1Mais> PMID:15469968
- Kptn (kaptin): Kptn<tm1a(EUCOMM)Wtsi>/Kptn<tm1a(EUCOMM)Wtsi> PMID:37437211
- Sspo (SCO-spondin): Sspo<em1Lehm>/Sspo<em1Lehm> PMID:38049798
- Tdo2 (tryptophan 2,3-dioxygenase): Tdo2<tm1Tnak>/Tdo2<tm1Tnak> PMID:19323847
- Trim67 (tripartite motif-containing 67): Trim67<tm1.2Slgu>/Trim67<tm1.2Slgu> PMID:29911180
